# Faundes-Banka Syndrome

Organism: Homo sapiens
Source: Rat Genome Database disease ontology annotations
Evidence codes: IAGP association of genotype and phenotype

An autosomal dominant disorder characterized by variable combinations of developmental delay and microcephaly, as well as micrognathia and other dysmorphic features. Caused by heterozygous mutation in the EIF5A gene on chromosome 17p13. (OMIM)

Genes annotated directly (1):
- EIF5A (eukaryotic translation initiation factor 5A): IAGP from ClinVar; IAGP from OMIM; IAGP from ClinVar PMID:25741868

Identifier: DOID:9003915
Synonyms: EIF5A-RELATED DISORDER; FABAS
Parent terms: is a microcephaly; is a syndrome; is a Facies; is a Developmental Disabilities
